N-acyltransferase Activity (GO:0016410)
Homo sapiens, Enrichr library GO Molecular Function 2026

Set type: genes annotated to a Gene Ontology molecular function
Resource: http://www.geneontology.org/

Genes (32):
CERS5, NAT10, PLA2G4E, LIPT1, PLAAT4, SMARCE1, PLAAT1, CREBBP, NAT14, EP300, KAT8, KAT5, NMT1, SAT2, TLCD3B, ESCO2, NAA80, PLAAT2, CERS1, PLAAT5, SAT1, BAAT, TGM2, CERS2, CERS3,
CERS4, CERS6, ESCO1, PLAAT3, NAT8, NAA10, NMT2
